borate transmembrane transport
Arabidopsis thaliana, Gene Ontology annotations

The process in which borate is transported across a membrane. Borate is the anion (BO3)3-; boron is a group 13 element, with properties which are borderline between metals and non-metals.

Identifier: GO:0035445
Synonyms: borate membrane transport
Parent terms: is a borate transport; is a transmembrane transport
Aspect: biological process
Evidence codes: IBA biological aspect of ancestor; IDA direct assay; IEA electronic annotation; IMP mutant phenotype

Genes annotated directly (5):
- BOR1 (HCO3- transporter family): involved in, IMP PMID:12447444
- BOR4 (HCO3- transporter family): involved in, IEA
- NIP5;1 (NOD26-like intrinsic protein 5;1): involved in, IBA
- NIP6;1 (NOD26-like intrinsic protein 6;1): involved in, IBA
- NIP7;1 (NOD26-like intrinsic protein 7;1): acts upstream of or within, IDA PMID:21710975 | involved in, IBA
